immunodeficiency 109
Danio rerio, Alliance of Genome Resources disease annotations

A primary immunodeficiency disease that is characterized by onset of recurrent sinopulmonary infections in childhood and that has material basis in homozygous mutation in the TNFRSF9 gene on chromosome 1p36.

Identifier: DOID:0061078
Synonyms: IMD109; immunodeficiency-109 with EBV-induced lymphoproliferation; immunodeficiency-109 with Epstein-Barr virus (EBV)-induced lymphoproliferation; immunodeficiency 109 with lymphoproliferation
Parent terms: is a autosomal recessive disease; is a primary immunodeficiency disease
Evidence codes: IEA electronic annotation

Associated genes (2):
- tnfrsf9a (tumor necrosis factor receptor superfamily, member 9a): implicated via orthology, IEA based on TNFRSF9 (Hsa)
- tnfrsf9b (tumor necrosis factor receptor superfamily, member 9b): implicated via orthology, IEA based on TNFRSF9 (Hsa)
